GO term: pH-gated sodium channel activity
Species: Danio rerio
Database: Gene Ontology annotations
Description: A gated channel activity that enables the transmembrane transfer of a sodium ion by a channel that opens in response to a change in pH.
Identifier: GO:0160125
Parent terms: is a ligand-gated sodium channel activity; is a pH-gated monoatomic ion channel activity
Aspect: molecular function
Evidence codes: IBA biological aspect of ancestor; ISS sequence or structural similarity

Genes annotated directly (2):
- asic1b (acid sensing ion channel subunit 1b): enables, IBA
- asic2 (acid sensing ion channel subunit 2): enables, ISS; IBA
